Transcription factor: ZNF717 (zinc finger protein 717)
Species: Homo sapiens
Database: ChEA3 tissue library, circulatory
Content: genes co-expressed with the factor in samples of this tissue

Co-expressed genes (300):
ZNF780A CARF FBXL4 INPP5B METTL15 ZNF780B SLC35F5 EPS15 KLHDC1 ZNF426 NCOA2 FNIP1 HACE1 GTPBP10 LONP2 MTX3 MGA MYO9A POLI ZNF546 ZNF224 ZNF568 SMAD4 PIK3C3 TMEM106B
DPH6 TBL1XR1 PPM1A ZNF264 GDAP2 ZNF548 TTC39B ZNF234 SCAI ARK2N TRPC1 CTD-2245F17.3 ZNF788P FBXL20 ALG10B RBM12B ZNF493 ZCCHC7 MLH3 CPLANE1 NPHP3 RUFY2 ZNF667 ZNF25 ZNF844
DCUN1D4 THAP6 FOXL2NB ANGEL2 SYNE1 ASPA ZBTB37 ASB3 ZNF891 CHIC1 ZFAND4 ATL3 CYP4V2 EFCAB6 ZNF611 BLTP1 ZFX ZC3H6 HCFC2 FBXO24 PLEKHA5 SLC35A3 RC3H1 CSMD3 BCKDHB
PTBP2 LMBRD2 TULP4 MDM4 STXBP4 TNRC6B ZNF250 NF1 NEK10 S100PBP ZNF441 SDCCAG8 ZNF252P KATNAL2 PTPDC1 PYGO1 PTEN ZNF772 ZNF621 ZNF528 ARIH1 POLK KCNV1 SMAD2 NAPB
ZNF557 ZNF773 ZBTB41 ZNF227 CA5B GANC PIAS2 ZNF555 BRWD1 TMEM67 SAR1B ZNF37BP LRIG2 UBR2 SPIDR GK5 NHLRC3 AMY2B TBC1D32 TOR1AIP2 RUFY3 SPG11 WDR7 RAB11FIP2 ZNF540
DYRK2 KIAA0825 ADGRF1 TRMT9B SLC30A6 ZBTB20 NCOA3 DUSP19 DMXL1 CCDC127 ZNF808 TAS2R30 BICRAL LIN7C GABPB2 LNPEP NEK1 MRPS31P5 ZNF91 CTCFL ZNF529 NUBPL ZNF626 AC003989.3 DNAI4
ZNF606 ZNF736 DTWD2 ZFP82 EFHC1 ERCC6L2 NOX5 VPS13B SCAND2P THADA ARHGAP32 TOGARAM2 ZNF875 MKLN1 ASCC1 DR1 GPLD1 MAGI2 MINDY2 ZNF329 GOLM2 ZNF660 BMS1P2 TASOR RPS4XP5
NBEAL1 ZNF471 CTD-2311M21.2 FOXN2 FER CCDC171 RP11-113D6.10 UBE3D PURA ZNF451 KDM4C PTPN4 ZNF829 WTIP ZDHHC15 ACSF3 KANSL1L RGS17 ZNF382 CCDC144BP ZNF280D AGO3 RP11-307A17.2 LCLAT1 AL023806.1
PTAR1 NEK4 ACAP2 RP11-455G16.1 MCF2L2 FBXO25 TMEM168 NADK2 FBXL2 CAPS2 ST6GAL2 CTD-2540L5.9 ATXN3 ARHGAP12 ALMS1 CROCCP3 METTL8 CHD9 ZNF160 UBN2 AVL9 RABGAP1L ZNF559-ZNF177 ZDHHC17 THAP5
BCLAF3 PLA2G12A CLASP2 RYR3 MTHFD2L AC069063.1 ARHGEF9 TRIM38 TRPM7 NAPG TAS2R12P ZBP1 ZNF605 RGR XRRA1 ZNF638 ZNF641 RP11-504P24.3 C4BPB VPS13C ZYG11B SNX27 CCDC30 ABRAXAS1 CYP3A5
MED13 RO60 PUS7L RNF217 ZNF460 FAM227A TDRD3 KCNRG ZNF37A EYS ZNF549 SMG1P4 ATP1B2 SEC14L5 RP11-10O17.1 DCUN1D1 ZNF200 GPATCH2L MORC3 SLC30A4 HEMK2 PEX1 OTUD7B PRDM7 LNPK
SSBP2 C12orf60 TMOD2 POLR1HASP GOLGA8R FBXO3 ERVW-1 STRN3 PCDHGA8 TBC1D12 CCDC144A GTF2IRD2 WDR31 ZNF562 ZNF558 ADAM20 WFDC1 EFCAB12 SHPRH NDUFB4P6 INO80D SIKE1 ZNF516 ATP7A PGM5
